# 17009876-tableS3a

Organism: Homo sapiens
Source: Harmonizome dataset GeneSigDB Published Gene Signatures
Set type: PubMedID
Association: gene-PubMedID associations by PubMedID of publication reporting gene signature
Measurement: association by data aggregation

Genes (186):
AARS1, ACOT13, ADGRE1, AGFG1, AKR1C4, AKT2, ANGPTL2, ANK1, AP1G1, AP1G2, AP2B1, ARIH2, ATL2, AXIN2, AZIN1, B3GALT6, BACH1, BAG2, BUB1, C2CD2, CACNA1E, CAMK2A, CCS, CCZ1, CD1D,
CD93, CEBPG, CFB, CIP2A, CISD1, CLCN3, CNGA3, COP1, COQ9, CST3, CTSB, CXXC5, CYTH3, DCUN1D5, DDX1, DDX21, DDX54, DOCK2, DSG2, EIF3D, EPS8, EPYC, ETS1, EVI5, EYA4,
F8, FEN1, FGF1, FGFBP1, FRYL, G3BP2, GABARAPL1, GAPDHS, GCG, GFUS, GGPS1, GIMAP1, GIT1, GNA12, GNB5, GPX5, HADHB, HAT1, HEBP1, HERPUD1, HES1, HOXB7, IFI16, IL4, INHBC,
INPP5D, ITPR2, ITSN1, KCNJ1, KDM3A, KIFC2, KLF9, KLK1, KLK3, LAMC2, LEFTY2, LIFR, LPIN2, MAPK13, MEF2C, MID1IP1, MKNK2, MMP13, MSH3, MTMR9, MYH10, MYO9A, NDFIP1, NDUFB10, NECTIN3,
NEK6, NFIA, NFIB, NFKB1, NMD3, NOS2, OPRK1, ORMDL3, PC, PCTP, PDE8A, PDPK1, PDZK1IP1, PGAP2, PIAS1, PITX2, PLCD1, PLEC, PMP22, PNPLA2, POU1F1, PTPN21, PTPRCAP, PTPRR, RAB33A,
RAB6A, RABGGTA, RBM10, RBPMS, RDH5, RHO, ROCK2, RUVBL1, SACK1F, SEC14L2, SEL1L, SENP6, SETDB1, SIRPA, SIX3, SIX4, SLC17A1, SLC25A5, SLC2A3, SLC48A1, SMNDC1, SNAPC3, SOCS2, SP1, SPINT2,
SPTAN1, ST6GAL1, STX1B, STX5, TAB2, TBC1D14, TGFB1I1, TIAM2, TINF2, TLE1, TLK2, TMEM126A, TMEM229B, TNFRSF9, TPM3, TPO, TRAPPC10, TRO, TSHR, TSLIG3A, TSR1, TTC4, TWSG1, UBE2K, UCK1,
UVRAG, VPS26C, WDR26, WDR5, XPO6, ZBTB14, ZBTB37, ZDHHC9, ZFX, ZNF865, ZSCAN26

Study: PMID:17009876
Link: http://genesigdb.org/genesigdb/signaturedetail.jsp?signatureId=17009876-tableS3a
